Organism: Homo sapiens
Source: GeneSigDB
Tissue: Breast
Study organism: Human
Platform: affy_U133A
Source paper: PMID 19014521, TableS6b1

Genes (155):
ALB APP ARHGDIB CCL19 CCL23 CCL5 CCR1 CCR2 CCR5 CD2 CD247 CD28 CD37 CD38 CD3D CD3E CD4 CD44 CD58 CD59 CD6 CD86 CD8A CD96 CEACAM8
CEBPG COL1A1 COL1A2 COL3A1 CR1 CSF1 CSK CST7 CTSS CX3CL1 CXCL10 CXCL11 CXCL2 CXCL5 CXCL9 DCLRE1C EFCAB13 EPOR EXO1 EXOSC9 F10 F13B F3 FCAR FCER1G
FCGRT FGA FN1 FYB1 GBP1 GNGT1 GP5 GTPBP1 GYPA GZMA GZMB HLA-DMB HLA-F IDO1 IFI16 IFI30 IFI6 IFIT1 IFIT3 IFITM1 IFITM3 IGHD IGHM IGHV3-47 IGKC
IL17A IL18 IL1R1 IL1RN IL2 IL26 IL2RB IL2RG IL5 IL5RA IL6ST IL7R IL9 IRF1 IRF4 IRF8 IRF9 ISG15 ITGA2B ITGA6 ITGB1 ITGB2 ITK KIF13B KIT
KITLG LAIR1 LAMB2 LCK LCP2 LST1 LTB MAP3K8 MBP MNDA MS4A1 MUC1 MX1 NEU1 OAS1 OAS2 OAS3 PAK2 PAK5 PF4V1 PIK3CD PLAUR PLG PPP3CB PRF1
PRKACB PRKCB PSMB8 PSMB9 PSME2 PTGER4 PTPRC RGS1 SEMA3C SERPING1 SOS2 SP2 SPARC STAT4 TAP1 TAPBPL TFRC TGFBR3 THBS2 THY1 TNFRSF17 TNFSF10 TNFSF12 TNFSF13 TOB2
TRIM22 UBE2C XBP1 XCL1 ZNF395

Signature: Breast_Reyal08_159genes
Additional file 6 An Excel file containing a figure showing the log-rank test P value on the Chin?Loi training set for each pairwise combination of the module classifiers; Immune
